# spliceosomal complex

Organism: Saccharomyces cerevisiae S288C
Source: Gene Ontology annotations
Aspect: cellular component
Evidence codes: IBA biological aspect of ancestor; IDA direct assay; IEA electronic annotation; IPI physical interaction; NAS non-traceable author statement

Any of a series of ribonucleoprotein complexes that contain snRNA(s) and small nuclear ribonucleoproteins (snRNPs), and are formed sequentially during the spliceosomal splicing of one or more substrate RNAs, and which also contain the RNA substrate(s) from the initial target RNAs of splicing, the splicing intermediate RNA(s), to the final RNA products. During cis-splicing, the initial target RNA is a single, contiguous RNA transcript, whether mRNA, snoRNA, etc., and the released products are a spliced RNA and an excised intron, generally as a lariat structure. During trans-splicing, there are two initial substrate RNAs, the spliced leader RNA and a pre-mRNA.

Genes annotated directly (67):
- SNU56 (Snu56p): part of, NAS PMID:2529976
- PML1 (Pml1p): part of, NAS PMID:16618970; IBA
- LSM8 (U4/U6-U5 snRNP complex subunit LSM8): part of, IPI PMID:11720284; NAS PMID:11720284
- SNU13 (RNA binding protein SNU13): part of, NAS PMID:11720284
- PRP18 (mRNA splicing protein PRP18): part of, IEA
- LIN1 (U5 snRNP complex subunit LIN1): part of, NAS PMID:11720284
- PRP46 (mRNA splicing protein PRP46): part of, IDA PMID:11884590
- BRR2 (ATP-dependent RNA helicase BRR2): part of, NAS PMID:11720284; IBA
- SNU66 (U4/U6-U5 snRNP complex subunit SNU66): part of, NAS PMID:11720284
- PRP9 (SF3a splicing factor complex subunit PRP9): part of, NAS PMID:16618970; IEA; IBA
- SNR14 (ncRNA): part of, IDA PMID:2962902
- PRP31 (U4/U6-U5 snRNP complex subunit PRP31): part of, NAS PMID:11720284
- CUS2 (U2 snRNP complex subunit CUS2): part of, NAS PMID:16618970
- SNU114 (U5 snRNP GTPase SNU114): part of, NAS PMID:11720284
- PRP39 (Prp39p): part of, NAS PMID:2529976
- PRP4 (U4/U6-U5 snRNP complex subunit PRP4): part of, NAS PMID:11720284
- IST3 (U2 snRNP complex subunit IST3): part of, NAS PMID:16618970
- LSM3 (U4/U6-U5 snRNP complex subunit LSM3): part of, IPI PMID:11720284; NAS PMID:11720284
- SPP381 (U4/U6-U5 snRNP complex subunit SPP381): part of, NAS PMID:11720284
- SAD1 (mRNA splicing protein SAD1): part of, NAS PMID:11720284
- CDC40 (Cdc40p): part of, IDA PMID:9769104; IEA
- SMD2 (mRNA splicing protein SMD2): part of, NAS PMID:11720284; NAS PMID:16618970; NAS PMID:2529976; IEA
- SMX2 (mRNA splicing protein SMX2): part of, NAS PMID:11720284; NAS PMID:16618970; NAS PMID:2529976; IEA
- PRP45 (mRNA splicing protein PRP45): part of, IEA
- PRP16 (DEAH-box RNA helicase PRP16): part of, IBA; IEA
- PRP6 (U4/U6-U5 snRNP complex subunit PRP6): part of, NAS PMID:11720284
- SMD1 (mRNA splicing protein SMD1): part of, NAS PMID:11720284; NAS PMID:16618970; NAS PMID:2529976
- MUD1 (Mud1p): part of, NAS PMID:2529976
- SNP1 (U1 snRNP complex subunit SNP1): part of, NAS PMID:2529976
- DIB1 (U4/U6-U5 snRNP complex subunit DIB1): part of, NAS PMID:11720284; IBA
- SMD3 (mRNA splicing protein SMD3): part of, NAS PMID:11720284; NAS PMID:16618970; NAS PMID:2529976; IEA
- CWC24 (U2-type spliceosomal complex subunit CWC24): part of, IPI with BRR2 PMID:23029180; IPI with PRP19 PMID:23029180
- PRP3 (U4/U6-U5 snRNP complex subunit PRP3): part of, NAS PMID:11720284
- SME1 (mRNA splicing protein SME1): part of, NAS PMID:11720284; NAS PMID:16618970; NAS PMID:2529976; IEA
- PRP38 (U4/U6-U5 snRNP complex subunit PRP38): part of, NAS PMID:11720284
- PRP42 (mRNA splicing protein PRP42): part of, NAS PMID:2529976
- LEA1 (U2 snRNP complex subunit LEA1): part of, NAS PMID:16618970; IBA
- HSH155 (U2 snRNP complex subunit HSH155): part of, NAS PMID:16618970
- LSM7 (Sm-like protein LSM7): part of, IPI PMID:11720284; NAS PMID:11720284
- LSM2 (Sm-like protein LSM2): part of, IPI PMID:11720284; NAS PMID:11720284
- YSF3 (U2 snRNP complex subunit YSF3): part of, NAS PMID:16618970
- SPP2 (spliceosome ATPase-activating subunit SPP2): part of, IDA PMID:7493316
- PRP8 (U4/U6-U5 snRNP complex subunit PRP8): part of, NAS PMID:11720284; IEA
- CUS1 (U2 snRNP complex subunit CUS1): part of, NAS PMID:16618970
- RSE1 (U2 snRNP complex subunit RSE1): part of, NAS PMID:16618970
- LUC7 (Luc7p): part of, NAS PMID:2529976
- SMB1 (mRNA splicing protein SMB1): part of, NAS PMID:11720284; NAS PMID:16618970; NAS PMID:2529976
- PRP21 (Prp21p): part of, NAS PMID:16618970
- RDS3 (U2 snRNP complex subunit RDS3): part of, NAS PMID:16618970
- PRP24 (U6 snRNP complex subunit PRP24): part of, IPI PMID:11720284
- NTR2 (Ntr2p): part of, IDA PMID:16880513
- HSH49 (U2 snRNP complex subunit HSH49): part of, NAS PMID:16618970
- MSL1 (U2 snRNP complex subunit MSL1): part of, NAS PMID:16618970
- LSM6 (U4/U6-U5 snRNP complex subunit LSM6): part of, IPI PMID:11720284; NAS PMID:11720284
- YHC1 (Yhc1p): part of, NAS PMID:2529976
- CWC15 (U2-type spliceosomal complex subunit CWC15): part of, IEA
- PRP28 (mRNA splicing protein PRP28): part of, NAS PMID:11720284
- PRP11 (spliceosome assembly protein PRP11): part of, NAS PMID:16618970
- SNU23 (U4/U6-U5 snRNP complex subunit SNU23): part of, NAS PMID:11720284; IEA
- SMX3 (mRNA splicing protein SMX3): part of, NAS PMID:11720284; NAS PMID:16618970; NAS PMID:2529976; IEA
- NAM8 (Nam8p): part of, NAS PMID:2529976
- SLU7 (mRNA splicing protein SLU7): part of, IDA PMID:12212850
- BUD13 (Bud13p): part of, NAS PMID:16618970
- LSM5 (RNA-binding protein LSM5): part of, IPI PMID:11720284; NAS PMID:11720284
- SNU71 (Snu71p): part of, NAS PMID:2529976
- PRP40 (snoRNA-splicing protein PRP40): part of, NAS PMID:2529976
- LSM4 (U6 snRNA complex subunit LSM4): part of, IPI PMID:11720284; NAS PMID:11720284

Genes annotated directly: part of, IBA (6):
- BUD31 (U2 snRNP complex subunit BUD31)
- CEF1 (Cef1p)
- CWC23 (U2-type spliceosomal complex subunit CWC23)
- JIP4 (Jip4p)
- LOT5 (Lot5p)
- PRP43 (DEAH-box ATP-dependent RNA helicase PRP43)

Further genes annotated to more specific terms (29):
- CBC2 (nuclear cap-binding protein subunit CBC2)
- CLF1 (Clf1p)
- CWC2 (active spliceosome conformation promoter CWC2)
- CWC21 (U2-type spliceosomal complex subunit CWC21)
- CWC22 (U2-type spliceosomal complex subunit CWC22)
- CWC25 (U2-type spliceosomal complex subunit CWC25)
- CWC27 (putative peptidylprolyl isomerase CWC27)
- DRN1 (Drn1p)
- ECM2 (Pre-mRNA-splicing factor ECM2)
- FAL1 (ATP-dependent RNA helicase FAL1)
- ISY1 (Isy1p)
- MAK31 (Mak31p)
- MSL5 (mRNA splicing protein MSL5)
- MUD2 (Mud2p)
- NTC20 (Ntc20p)
- PRP19 (E3 ubiquitin-protein ligase PRP19)
- PRP2 (DEAH-box RNA-dependent ATPase PRP2)
- PRP22 (DEAH-box ATP-dependent RNA helicase PRP22)
- PRP5 (DEAD-box RNA helicase PRP5)
- RIM4 (Rim4p)
- SAP155 (Sap155p)
- SNR19 (ncRNA)
- SNT309 (Snt309p)
- SPP382 (mRNA splicing protein SPP382)
- STO1 (Sto1p)
- SYF1 (mRNA splicing protein SYF1)
- SYF2 (Syf2p)
- URN1 (Urn1p)
- YJU2 (mRNA splicing protein YJU2)

Identifier: GO:0005681
Synonyms: spliceosome complex
Parent terms: is a nuclear protein-containing complex; is a ribonucleoprotein complex
Child terms with annotated genes: U2-type spliceosomal complex (65); prespliceosome (31); precatalytic spliceosome (20); catalytic step 1 spliceosome (13); catalytic step 2 spliceosome (35); post-mRNA release spliceosomal complex (9); post-spliceosomal complex (4)
